Organism: Gallus gallus
Source: Gene Ontology annotations
Aspect: biological process
Evidence codes: IBA biological aspect of ancestor; IEA electronic annotation; ISS sequence or structural similarity

Genes annotated directly (5):
- BLZF1 (basic leucine zipper nuclear factor 1): involved in, IEA; IBA
- COG2: involved in, IEA; IBA
- GOLGA5 (golgin A5): involved in, IEA; IBA
- HACE1 (HECT domain and ankyrin repeat containing E3 ubiquitin protein ligase 1): involved in, ISS; IBA
- LYSMD3 (LysM domain containing 3): involved in, IBA; IEA; ISS

Genes annotated directly: involved in, IEA (22):
- A0A8V1ABB1
- BAG5 (BAG cochaperone 5)
- COG1
- COG3
- COG5
- DYNC2H1 (dynein cytoplasmic 2 heavy chain 1)
- FBXW8 (F-box and WD repeat domain containing 8)
- GAK (cyclin G associated kinase)
- GCOG8
- HTT (huntingtin)
- OBSL1 (obscurin like 1)
- OPTN (optineurin)
- PRKD1 (protein kinase D1)
- RAB30 (RAB30, member RAS oncogene family)
- RAB43 (RAB43, member RAS oncogene family)
- RAB7L1 (RAB7, member RAS oncogene family-like 1)
- STX17 (syntaxin 17)
- TRAPPC11 (trafficking protein particle complex 11)
- TRAPPC12 (trafficking protein particle complex 12)
- TRAPPC8 (trafficking protein particle complex 8)
- USP6NL (USP6 N-terminal like)
- VPS13B (vacuolar protein sorting 13 homolog B)

Genes annotated directly: involved in, IBA; IEA (16):
GORASP1, TMED10, COG7, ACBD3, COG6, GOLPH3L, LRRK2, SURF4, PLEKHM2, TBC1D20, ARHGAP21, ARFGEF1, VPS51, ATP8B4, TMED2, GORASP2

Genes annotated directly: involved in, IBA (19):
GOLPH3, GOLGA2, HID1, PI4K2A, ATP8B3, COG4, VMP1, DYM, GBF1, ATP8B2, PI4K2B, TRIP11, TMED6, TANGO2, ATP8B1, TMED7, TMED11, TJAP1, TMED3

Genes annotated directly: involved in, ISS (4):
ARL1, NSFL1C, RAB2A, RAB8A

Further genes annotated to more specific terms (19):
VAMP7 YWHAZ PRMT5 YIPF4 USO1 SEC22B VAMP4 VTI1A VRK1 YIPF5 FHDC1 VCPIP1 PDCD10 YIPF7 PLK3 STK25 VTI1B GCC2 TMED5

GO term: Golgi organization
A process that is carried out at the cellular level which results in the assembly, arrangement of constituent parts, or disassembly of the Golgi apparatus.
Identifier: GO:0007030
Synonyms: Golgi apparatus organization; Golgi organisation
Parent terms: is a organelle organization; part of endomembrane system organization
Child terms with annotated genes: vesicle fusion with Golgi apparatus (8); Golgi inheritance (6); Golgi ribbon formation (8); Golgi disassembly (2); Golgi reassembly (4)
